Organism: Rattus norvegicus
Source: Rat Genome Database disease ontology annotations
Evidence codes: ISO sequence orthology

Genes annotated directly (1):
- Plg (plasminogen): ISO from ClinVar PMID:25741868

Disease: Congenital Plasminogen Deficiency
Identifier: DOID:9000667
Synonyms: Hypoplasminogenemia
Parent terms: is a Coagulation Protein Disorders
